Organism: Mus musculus
Source: miEAA, miRTarBase mature

microRNAs (8):
mmu-miR-185-5p, mmu-miR-741-3p, mmu-miR-882, mmu-miR-3473a, mmu-miR-758-3p, mmu-miR-190a-5p, mmu-miR-541-5p, mmu-miR-26a-5p

microRNA set: BC052040
